Organism: Mus musculus
Source: miEAA, miRTarBase mature

microRNAs (1):
mmu-let-7e-5p

microRNA set: Col27a1
